# ZNF710 (zinc finger protein 710)

Organism: Homo sapiens
Source: ChEA3 tissue library, adipose
Content: genes co-expressed with the factor in samples of this tissue

Co-expressed genes (300):
F11, TMED6, REG3A, ARSL, UGT2A3, RNF186, FXYD2, CDH1, UGT2B15, RHOXF1P1, TMEM184A, PPP2R2D, MAPK8IP1, ELF3, PRSS3, FGFR3, ITIH4, TMED11P, LEFTY1, RIPK4, CTNND2, RAP1GAP, PRSS8, KIF1A, RP4-809F18.1,
CFTR, BICDL2, TRPV6, MT1G, MT1H, CLDN3, TACSTD2, PRSS3P1, CHGA, KDF1, CD24, GRAMD1A, SERPINA3, SLC30A2, GJB1, SLC38A3, TMPRSS2, RBPJL, SPINT1, ALDOB, FOXA3, DPEP1, KIF12, CAMSAP3, CLDN10,
PRSS2, OLFM4, BHLHA15, SLC39A5, MYLK2, GNMT, SST, PPY, AKR7A3, BRSK2, IL22RA1, RP11-331F4.4, PNLIPRP1, CRYBA2, CEL, AQP12A, GCG, REG1A, SPINK1, VTCN1, PNLIP, TPRN, PLA2G1B, CELP, SERPINA4,
PRSS3P2, PRSS1, CLPS, SYCN, CTRB2, AQP12B, REG1B, CTRB1, INS, PNLIPRP2, CELA3A, REG3G, GUCA1C, CELA2B, REG1CP, GP2, CELA3B, PRSS3P5, CELA2A, CUZD1, AQP8, PTF1A, CTRC, OVOL2, CPA1,
SERPINI2, TMEM125, CPA2, KIRREL2, KLK1, NR0B2, IAPP, AMY2A, MTUS2, PDIA2, GSTA2, GLS2, ERICH5, SFRP5, FGL1, GOLT1A, CPB1, SPTBN2, PRR15L, HPN, AMBP, CASR, BSPRY, RP11-569D9.5, MNX1,
RP11-709P2.1, ELMO3, KCNK16, IRF6, NRTN, EPCAM, SLC43A1, KCNQ1, GATM, SCGB2A1, PGBD5, FAAH2, RAP1GAP2, RAB25, G6PC2, SH3BP1, KCNJ16, MROH1, TECPR1, LLGL2, CTRL, CLDN4, PROM1, ATP13A4, SLC1A2,
CHRM3, TMEM52, RP11-407N17.3, CFC1, TJP3, HGD, CRB3, LARGE2, SLC35F3, NKX6-1, SERPINA6, PDZK1, RAB3D, CSNK2A3, CAMK2N2, RP11-468N14.5, FAM3B, EDC4, AC068831.17, VGF, ALB, ACSM3, RHOV, KCTD14, MFSD6L,
EGF, MAT1A, SMPDL3B, CHRNB2, XBP1, ESRP2, SLC30A8, HNF4G, CACFD1, RP11-680E19.2, TM4SF4, GRB7, RORC, KRT8, GC, SMIM22, PRODH2, ESRP1, NOB1, CBLC, NPHS1, KRTCAP3, RP1-283E3.4, AC243734.1, PCSK1N,
WNK2, PGGHG, STXBP2, TMEM61, NKX2-2, SYT16, RHOXF1P3, EHF, ARHGDIG, AP1M2, REG4, NPM2, SLC38A5, COMTD1, RP5-1187M17.10, SYT13, SLC37A4, ANKRD22, EPO, BNIP5, CDX2, HABP2, ZNRF1, SYT6, HNF1A,
DLG3, PRSS16, USP10, LAD1, HOMER2, FAM174B, SLC45A4, NEURL3, CPLX2, ELAPOR1, DDIT4, CCNO, UGT2B7, DERL3, SPSB4, SCML2P1, ENTREP2, TUBBP5, RBP1, TMEM102, FGF11, TRPM5, PABPC4, SPNS1, SHISAL2B,
UBE2Q2P1, GOLGA2P10, FKBP4, RP11-206P5.2, FAM86EP, ABCC8, SLC16A12, PPP1R9B, ADAMTS17, NUTM2D, PDPK1, SUSD4, PYY2, EPB41L5, FOXA2, GPRIN2, C1orf116, SYT9, CLDN7, RAB27B, ZNF98, PKHD1, NAA60, SLC17A6, GALNT7,
SEMA4G, IMPA2, FA2H, AC093724.2, ARHGEF38, GATA4, EIF2AK3, FBXL19, SPATA2L, GRK6, TRIM50, TUBA3D, CTTNBP2NL, EDN3, RAB3A, CNIH2, ZNF518A, GGT6, EIF4ENIF1, KCNJ11, DDC, FAM86HP, PYY, PDPK2P, CHGB
